Organism: Homo sapiens
Source: GenCC gene-disease validity submissions

Genes (1):
- COL27A1 (collagen type XXVII alpha 1 chain): strong (autosomal recessive, Labcorp Genetics (formerly Invitae)) PMID:22206015 PMID:24986830; supportive (autosomal recessive, Orphanet) PMID:24986830; definitive (autosomal recessive, G2P) PMID:24986830 PMID:28276056

Disease: Steel syndrome
Identifier: MONDO:0014061
